Gene list: Sandal gap
Species: Homo sapiens
Database: Enrichr library DisGeNET
Set type: genes associated with a disease
Resource: https://www.disgenet.org

Genes (34):
ATR, ATRIP, CANT1, CENPE, CEP152, CILK1, CPAP, CUL4B, DCPS, DSP, EFNB1, FLNA, FLNB, HERC2, IFT52, LBR, LIG4, LTBP4, MBD5, MEIS2, NBAS, NSUN2, PCNT, PIK3CA, PLK4,
RBBP8, SALL4, SLC26A2, SMARCA2, SMARCE1, SMOC1, TBX4, TRAIP, VPS13B
